Organism: Homo sapiens
Source: Harmonizome dataset GO Biological Process Annotations 2023
Set type: biological process
Association: gene-biological process associations from curated gene annotations
Measurement: association by literature curation

Genes (23):
- AIF1 (allograft inflammatory factor 1)
- AKIRIN1 (akirin 1)
- BMP5 (bone morphogenetic protein 5)
- CCL5 (C-C motif chemokine ligand 5)
- CMKLR1 (chemerin chemokine-like receptor 1)
- CSF1 (colony stimulating factor 1)
- CSF1R (colony stimulating factor 1 receptor)
- CXCL17 (C-X-C motif chemokine ligand 17)
- IL34 (interleukin 34)
- IL4 (interleukin 4)
- LGALS3 (galectin 3)
- LYN (LYN proto-oncogene, Src family tyrosine kinase)
- MAPK1 (mitogen-activated protein kinase 1)
- MAPK3 (mitogen-activated protein kinase 3)
- MDK (midkine)
- MSN (moesin)
- MSTN (myostatin)
- PTK2 (protein tyrosine kinase 2)
- RARRES2 (retinoic acid receptor responder 2)
- SLIT2 (slit guidance ligand 2)
- STK10 (serine/threonine kinase 10)
- THBS1 (thrombospondin 1)
- TNF (tumor necrosis factor)

Gene list: regulation of mononuclear cell migration
Any process that modulates the rate, frequency or extent of mononuclear cell migration. Mononuclear cell migration is the movement of a mononuclear cell within or between different tissues and organs of the body. (Gene Ontology, GO_0071675)
Link: http://amigo.geneontology.org/amigo/term/GO_0071675
